GO term: tRNA aminoacylation for protein translation
Species: Schizosaccharomyces pombe
Database: Gene Ontology annotations
Description: The synthesis of aminoacyl tRNA by the formation of an ester bond between the 3'-hydroxyl group of the most 3' adenosine of the tRNA and the alpha carboxylic acid group of an amino acid, to be used in ribosome-mediated polypeptide synthesis.
Identifier: GO:0006418
Parent terms: is a tRNA aminoacylation; part of translation
Child terms with annotated genes: alanyl-tRNA aminoacylation (1); arginyl-tRNA aminoacylation (1); asparaginyl-tRNA aminoacylation (2); aspartyl-tRNA aminoacylation (2); cysteinyl-tRNA aminoacylation (1); glutamyl-tRNA aminoacylation (2); glutaminyl-tRNA aminoacylation (1); glycyl-tRNA aminoacylation (1); histidyl-tRNA aminoacylation (1); isoleucyl-tRNA aminoacylation (2); leucyl-tRNA aminoacylation (2); lysyl-tRNA aminoacylation (2); methionyl-tRNA aminoacylation (2); phenylalanyl-tRNA aminoacylation (3); prolyl-tRNA aminoacylation (2); seryl-tRNA aminoacylation (2); threonyl-tRNA aminoacylation (2); tryptophanyl-tRNA aminoacylation (2); tyrosyl-tRNA aminoacylation (2); valyl-tRNA aminoacylation (2); tRNA aminoacylation for mitochondrial protein translation (5)
Aspect: biological process
Evidence codes: IEA electronic annotation

Genes annotated directly: involved in, IEA (29):
lrs1, mrs1, slm5, gus1, irs1, msk1, SPOM_SPAC29E6.06C, wrs1, krs1, qrs1, yrs1, SPOM_SPBC24C6.03, drs1, msw1, SPOM_SPCC576.06C, dia4, dar2, srs1, vrs1, trs1, ism1, vrs2, hrs1, msm1, SPOM_SPAC24C9.09,
SPOM_SPAC4G8.09, rar1, prs1, nrs1

Further genes annotated to more specific terms (6):
ala1, frs1, frs2, grs1, mse1, msf1
